Phenotype: FYPO:0010029
Species: Schizosaccharomyces pombe
Database: PomBase single-locus phenotype annotations
Identifier: FYPO:0010029

Genes whose perturbation gives this phenotype (1):
- tor2 (TORC1 serine/threonine protein kinase Tor2): tor2-L2048S (amino_acid_mutation, Not assayed or wild type, Chromatin immunoprecipitation experiment) PMID:41258116
